# protein activity: normal

Organism: Saccharomyces cerevisiae S288C
Source: Saccharomyces Genome Database phenotype annotations

The enzymatic or other activity of a protein.

Genes whose perturbation gives this phenotype (1):
- PET117 (Pet117p): null, classical genetics, mitochondrial ubiquinol-cytochrome c oxidoreductase (complex III) activity is unaffected in this str PMID:27998984

Further genes annotated to more specific terms (1):
- YFH1 (ferroxidase)

Child terms with annotated genes: protein activity: normal (manganese(II) chloride) (1)
